actin-mediated cell contraction
Drosophila melanogaster, Gene Ontology annotations

The actin filament-based process in which cytoplasmic actin filaments slide past one another resulting in contraction of all or part of the cell body.

Identifier: GO:0070252
Parent terms: is a actin filament-based movement
Child terms with annotated genes: apical constriction (24)
Aspect: biological process
Evidence codes: IDA direct assay; IGI genetic interaction

Genes annotated directly (5):
- cta (concertina): involved in, IGI with fog PMID:24222713
- fog (folded gastrulation): involved in, IDA PMID:24222713
- mthl1 (methuselah-like 1): involved in, IGI with fog PMID:24222713
- Rho1 (Rho1): involved in, IGI with fog PMID:24222713
- RhoGEF2 (Rho guanine nucleotide exchange factor 2): involved in, IGI with fog PMID:24222713

Further genes annotated to more specific terms (20):
alpha-Cat, crb, dia, dyl, Gprk2, m, mey, neo, nyo, RhoGAP71E, Rok, Shrm, sktl, smog, sqh, Traf4, tyn, upd1, WASp, zye
